# GW843682

Organism: Homo sapiens
Source: Harmonizome dataset LINCS KinomeScan Kinase Inhibitor Targets
Set type: small molecule
Association: kinase-small molecule associations by percent inhibition of kinase by small molecule
Measurement: chemical bioactivity

Genes (19):
- PLK1 (polo like kinase 1)
- PLK2 (polo like kinase 2)
- SLK (STE20 like kinase)
- BMP2K (BMP2 inducible kinase)
- FLT4 (fms related receptor tyrosine kinase 4)
- MAP3K1 (mitogen-activated protein kinase kinase kinase 1)
- STK3 (serine/threonine kinase 3)
- MAP4K5 (mitogen-activated protein kinase kinase kinase kinase 5)
- PIP5K1A (phosphatidylinositol-4-phosphate 5-kinase type 1 alpha)
- GAK (cyclin G associated kinase)
- RIOK1 (RIO kinase 1)
- RIOK3 (RIO kinase 3)
- ROCK1 (Rho associated coiled-coil containing protein kinase 1)
- NUAK2 (NUAK family kinase 2)
- PIP4K2B (phosphatidylinositol-5-phosphate 4-kinase type 2 beta)
- MERTK (MER proto-oncogene, tyrosine kinase)
- DAPK1 (death associated protein kinase 1)
- SRPK1 (SRSF protein kinase 1)
- EPHB6 (EPH receptor B6)
